ZNF626 (zinc finger protein 626)
Homo sapiens, ChEA3 tissue library, urinary

Content: genes co-expressed with the factor in samples of this tissue

Co-expressed genes (300):
ZNF91 RP11-255H23.2 FRY CCSER1 ZNF708 SDR42E1 BRWD1P3 DGKH BNIP3P8 CYP4Z2P IKZF2 BNIP3P25 ZNF33BP1 BNIP3P24 ZNF440 RP5-1049G16.4 ZNF528 TMC7 ZNF43 ZNF846 ZNF321P ATP8B1 TMEM154 REL RP11-507K12.1
FER1L4 ZNF486 ZNF493 ZNF254 SERINC5 HECTD2 ZNF737 BTBD16 LCOR RP11-332O19.2 INPP4B BNIP3P26 ARFGEF3 CRIPTOP5 NDUFS5P1 ZNF562 RPL37P1 RP1-95L4.2 ZNF808 CENPUP2 CROT SLC68A2P ZNF93 ZNF253 BNIP3P10
ATF7IP2 ARHGAP32 DENND2D RP11-420A21.1 SPG11 ACP6 SLITRK6 DHRS2 CYP19A1 ZNF682 ZDHHC20 ZNF33A ZNF561 ZNF257 ZNF320 TBX3 ENTPD3 CYP4F12 LONP2 DDI2 BCAS1 TRAK1 BNIP3P39 POF1B RP11-255H23.5
RPS27P1 PPFIBP2 ZNF439 IPO5P1 MAPK10 ST3GAL5 OMG RPL17P25 NPAS2 DDX18P5 RPL9P30 KARS1P1 CMYA5 RP11-22B10.3 NFAT5 CTD-2331H12.5 ICA1 FRG1KP STK32A VN1R78P ZNF552 ZNF836 ZNF662 BRAF ZNF33B
FSIP2 GCNT4 POC1B OR7A19P SNX14 SLC14A1 PGAP1 ARID1B RP11-162G10.1 SNX31 FAT1 CDC42EP3P1 AC091069.1 AC006461.2 RP11-108A14.2 BRI3BPP1 ACER2 SIDT1 CACNA1D ZNF160 RP11-995C19.2 KRTAP5-9 KB-1562D12.2 TET2 KB-1562D12.3
RP11-269G24.8 ZNF799 ACTR3C CYP3A5 TRIM13 RP11-32A1.2 ZNF292 SMG1 RPS12P26 LLNLF-18A12.1 SGPL1 MARK3P1 KRTAP5-7 OXR1 TIGD1 NAALADL2 ZNF75BP SORL1 MCTP2 RP11-351O1.3 CYP4A44P PSMD10P1 RP11-420K14.6 ACOXL AC091492.2
RP11-108M11.3 NF1 ADAM10 RABGAP1L HLA-DQA1 POU5F2 KRR1P1 SLC38A2 VPS13C ZNF611 CAB39L IRAG2 BNIP3P16 RP1-315G1.1 RP11-8L18.3 TXLNGY MAST4 ZNF350 ELK4 ANKRD50 B4GALNT2 UGT1A13P ACSM6 PADI3 CYP4A43P
HSD17B2 ZNF175 VWA8 MINDY2 ZNF100 ZNF680 HPGD ZNF107 ZMYM2 AP000769.1 SPDYE16 LIMD1 DLEU1 AAK1 LPP FNTA ANXA10 RP11-393I2.2 TRIM38 RP11-798G7.4 ZNF443 NPAP1 PTK6 ATOSA ANKMY1
ZNF816 MAML3 TRIM4 ZNF841 AGO4 RP11-143H17.1 GAREM1 TSHZ2 USP31 ZNF436 CTD-2062A1.2 ABRA ZNF432 SH3TC2 RP11-180P8.4 SAMD12 NADSYN1 ZNF66 VSIG2 ZNF823 ZFC3H1 ZNF280D APOL4 ZNF826P BNIP3P40
RP1-37M3.8 BAZ2B FRK SZT2 CXADR ZNF586 CYB5R2 RP11-274B21.1 KRABD5 DDX3P1 RP11-351O1.4 ARFGEF1 TBC1D30 RP11-556O9.4 ADAM32 ZNF600 AHR NIPAL2 ZKSCAN1 ZNF506 SCAF11 BMP3 MSI2 LPA TANC2
ERBB3 LNPEP CYP4Z1 USP3 CTD-2331H12.8 ADGB TC2N EEF1DP3 RP11-829H16.5 LY75 PLB1 OR5P3 CLCN3 ZNF83 SYTL2 GS1-165B14.2 ARAP2 POLR2J2 AC006539.3 RP11-550A18.1 PPP1R11P2 FAM174B VPS13B RP11-631M21.7 RP11-123C21.2
ZNF717 RP11-705C15.2 PLA2G2F PFN1P2 NPEPPS PSD4 VIPR1 ACSBG1 MAP3K5 SLX4IP TRERF1 AC013410.1 HAS3 GAPDHP42 FSBP ZNF28 SPDYE10 GTF2I LYPD6B RP11-453N18.1 ABCA6 ATF7IP ARID2 SOS1 ARL4AP1
